GATA1 human tf ARCHS4 coexpression
Homo sapiens, Enrichr library ARCHS4 TFs Coexp

Set type: genes whose expression correlates most with the named gene across public RNA-seq samples
Resource: http://amp.pharm.mssm.edu/archs4

Genes (299):
ABCB10, ABCB10P4, ABCC4, ABO, AC093616.4, AC104131.1, AC104389.2, ACRBP, ACSM3, ADAMTS14, ADAMTSL4, ADIPOR1, AHSP, AK2, AKAP19, ALAD, ALAS2, ALDH1A2, ALOX12, ANK1, ANP32B, AQP10, ARHGAP6, ASH2L, BCL2L1,
BEND2, BLVRB, BMP2K, BTK, CA1, CAT, CAVIN2, CBFA2T3, CCND3, CDC45, CENPT, CEP85, CFAP161, CISH, CIZ1, CLEC1B, CLIC1, CMTM5, CNRIP1, COL6A5, CPED1, CPOX, CR1L, CREG1, CRKL,
CSNK2B, CT45A10, CT45A8, CT45A9, CT55, CTCFL, CTD-2134P3.2, CTNNBL1, CXCR2P1, CYP2F2P, DDX11L1, DDX11L10, DDX11L2, DDX11L9, DMTN, DNAJC9, DOK1, DSCR4, DSCR8, E2F6P4, EGFL7, EIF2AK1, EPB42, EPOR, ERFE,
ERMAP, ETFA, FAM117A, FAM178B, FAR2P4, FAXDC2, FBXO7, FECH, FERMT3, FO538757.2, GAB3, GABRE, GAGE1, GAGE12F, GAGE12G, GAGE13, GAGE2A, GAGE2E, GATA2, GBGT1, GFI1B, GMPR, GP1BA, GP1BB, GP6,
GP9, GRAP2, GS1-600G8.4, GSTA6P, GTPBP2, GTSF1, GYPA, GYPB, GYPC, H2AC6, HBA1, HBB, HBBP1, HBD, HBE1, HBG1, HBG2, HBM, HBQ1, HEMGN, HHEX, HIRA, HK1, HMBS, HPS1,
ICAM4, ICAM5, IFIT1B, IGHVII-44-2, ITGA2B, KCNH2, KEL, KLF1, LDB1, LGALS12, LILRP1, LIMS1, LMO2, LY6G6F, LYL1, MAGEA12, MAGEA3, MAGEA6, MAGEA9B, MAGEB1, MAGEC1, MAGEC2, MAN2A2, MAP3K7CL, MAPK1,
MAX, MEIOB, MFSD2B, MIGA2, MIMS2, MINPP1, MPIG6B, MPP1, MTHFR, MYB, NARF, NAT8B, NCBP2L, NCOA4, NET1, NFE2, NMI, NMU, NRDC, NT5C3A, NT5M, NUP214, OAZ1, OR2B6, OR2W3,
OR51B4, OR51B5, ORC1, OSBP2, P2RX1, PAGE1, PCTP, PDLIM1, PF4, PF4V1, PHF19, PI4KAP2, PICALM, PIM1, PIP4K2A, PKLR, POLD1, PPBP, PPBPP2, PPIL2, PPOX, PPP1R14A, PRAME, PRKAR2B, PRKCB,
PRSS21, PSMG1, PSTPIP2, PTCRA, PTGS1, PYCR2, R3HDM4, RAB37, RAB3IL1, RANBP1, RBM38, RCL1, RFESD, RGS10, RGS18, RHCE, RHD, RHOXF2, RILP, RNF130, RP11-1180F24.1, RP11-122L4.2, RP11-335G20.7, RP11-536P16.5, RP11-578F21.9,
RP11-755J8.1, RP13-16H11.9, RP3-370M22.8, RPL23AP47, RSU1, RUFY1, SAGE1, SCGB1C1, SCGB1C2, SELP, SGMS1, SHARPIN, SLC25A15, SLC25A24P1, SLC25A24P2, SLC25A37, SLC25A39, SLC38A5, SLC39A3, SLC40A1, SLC6A8, SLFN14, SMIM1, SMIM5, SNAP23,
SNAP29, SOD1P3, SPATC1L, SPDYC, SPN, SPTA1, SPTB, SSX1, ST8SIA6, STAT5A, STRADB, STXBP2, TAGLN2, TAL1, TALDO1, TANGO2, TESC, TFR2, TFRC, TMCC2, TMEM140, TOP3B, TPST2, TPTEP1, TREML1,
TRIM10, TRIM58, TSPAN32, TSPO2, TTLL12, TUBB1, UBAC1, UBBP4, UBE2L3, UBL4A, UCP2, UFD1, UNC13D, UROD, USP20, VENTXP3, VWDE, XK, XKR3, XPO7, XXBAC-BPG32J3.20, YARS1, YDJC, YIF1B
